Organism: Homo sapiens
Source: UniBind robust binding sites (part 5 of 8)
Method: ChIP-seq peaks with a well-placed motif match, within 1000 bases of a transcription start site; from most of the collection's experiments

Genes with a site, most supported first, continued:
AC012531.1, HOXC4, NFE2, ENSG00000258086, AC079313.2, ZNF385A, OR10AE3P, ENSG00000289965, CDK2, PMEL, AC025162.1, ZC3H10, SMARCC2, ANKRD52, SPRYD4, NXPH4, INHBE, LOC124902947, ARHGEF25, CDK4, AC025165.5, AVIL, LRIG3-DT, AC108721.1, LOC100419700,
ENSG00000287618, XPOT, ENSG00000280320, MSRB3, ENSG00000255866, AC107308.1, LLPH, LLPH-DT, GRIP1, DYRK2, ENSG00000241825, CPM, AC092881.2, TSPAN8, ENSG00000257287, ATXN7L3B, CAPS2, KRR1, OSBPL8, ENSG00000257526, CSRP2, NAV3, ENSG00000258048, PTPRQ, RASSF9,
ENSG00000279939, ATP2B1, ENSG00000205056, LINC02412, NUDT4, ENSG00000257252, UBE2N, LOC105369911, NDUFA12, RNU6-808P, USP44, HAL, ENSG00000257878, PAFAH1B2P2, RNU4-41P, SLC25A3, BLTP3B, BLTP3B-DT, ANO4, AC063947.1, DRAM1, PARPBP, LINC02401, NT5DC3, ENSG00000257327,
HCFC2, ENSG00000279176, WASHC4, CKAP4, MTERF2, AC087893.2, ENSG00000256262, ALKBH2, AC007637.1, FOXN4, ENSG00000286220, ENSG00000290863, IFT81, PHETA1, ENSG00000258359, BRAP, ACAD10, ALDH2, MAPKAPK5, MAPKAPK5-AS1, ENSG00000292259, TMEM116, TRAFD1, PTPN11, OAS3,
ENSG00000258159, CFAP73, DDX54, RITA1, ENSG00000257359, TBX5, TBX5-AS1, LOC124900329, AC078880.4, ENSG00000276972, PEBP1, HSPB8, PRKAB1, BICDL1, RAB35, RAB35-AS1, RNU4-1, COX6A1, ENSG00000111780, TRIAP1, GATC, DYNLL1, NRAV, ENSG00000289401, POP5,
SPPL3, C12orf43, OASL, MIR7107, ORAI1, ENSG00000286586, AC084018.1, HPD, GTF2H3, EIF2B1, ENSG00000279953, LOC105370047, ENSG00000280444, SCARB1, ENSG00000279650, STX2, FBRSL1, AC131212.1, ZNF26, ZNF84, ZNF84-DT, ZNF891, ZNF10, ENSG00000256825, GJB2,
IFT88, LOC105370103, MIPEPP3, LOC101928764, SACS, LINC00327, TNFRSF19, AMER2, NUP58, AL590787.1, AL160035.1, RASL11A, ENSG00000186184, EIF4A1P7, SLC46A3, ENSG00000215049, LINC00426, TEX26, TEX26-AS1, TEX26-AS2, HSPH1, FRY, BRCA2, ZAR1L, STARD13-AS,
AL139383.1, NBEA, SOHLH2, ENSG00000215486, RFXAP, LINC01048, ENSG00000274317, LHFPL6, ENSG00000215480, VWA8, VWA8-AS1, AL138963.4, ZC3H13, CPB2-AS1, LINC01198, SUCLA2-AS1, NUDT15, ENSG00000224510, RB1, RB1-DT, AL157813.1, ENSG00000287599, ENSG00000289900, AL161421.1, RNA5SP28,
ENSG00000233672, MRPS31P5, ENSG00000250299, ENSG00000273784, ENSG00000226537, AL159972.1, KLF12, AL353660.1, LOC100288208, ENSG00000226240, AL139230.1, LMO7, ENSG00000225579, ENSG00000228074, TGDS, ABCC4, RN7SKP7, ENSG00000234267, RNA5SP37, IPO5, ENSG00000285448, ENSG00000203441, ENSG00000234168, POGLUT2, ARGLU1,
ENSG00000272274, RAB20, ANKRD10, AL442128.2, AL139384.2, ATP11A, ENSG00000274922, AL356740.3, F7, TMEM255B, ENSG00000260910, AL161747.2, TRDV2, TRDJ2, DAD1, SLC7A7, MRPL52, AJUBA, C14orf93, CDH24, LOC105370705, ENSG00000288931, EFS, AL135999.3, DHRS2,
PCK2, CIDEB, LTB4R2, LTB4R, ENSG00000258657, AL161663.2, ENSG00000258968, AL355112.1, ZFAND2AP2, ENSG00000290393, RNU6-7, AL161665.2, PSMA6, BRMS1L, AL162311.3, AL133304.3, MBIP, AL132857.1, RNU7-93P, SLC25A21, SLC25A21-AS1, MIA2-AS1, ENSG00000258636, ENSG00000289436, POLE2,
MIR6076, LOC105370489, AL358334.4, TMX1, OR7E106P, NID2, ENSG00000258694, TXNDC16, GPR137C, STYX, DDHD1, DDHD1-DT, CDKN3, LGALS3, RPL34P28, ATG14, KTN1-AS1, AL355073.1, LINC02284, NAA30, ACTR10, JKAMP, L3HYPDH, LINC03033, LINC01303,
HIF1A-AS3, RHOJ, AL122035.2, ZBTB25, ZBTB1, PLEKHG3, GPX2, RNU2-14P, FUT8, ENSG00000276116, MIR625, PALS1, ARG2, VTI1B, RPL21P9, ZFYVE26, RPL12P7, AL133445.3, MED6, ENSG00000275630, DPF3, ENSG00000258813, ENSG00000259109, AC005225.1, MIDEAS-AS1,
COQ6, FAM161B, BBOF1, ENTPD5, AC005519.1, NPC2, DLST, ENSG00000279594, FOS, ENSG00000242951, TTLL5, ERG28, AF107885.2, ENSG00000258876, SPTLC2, ADCK1, LINC00911, GALC, SPATA7, AL162171.1, FOXN3-AS1, TTC7B, SNORA11B, LGMN, GOLGA5,
LINC02833, BTBD7, UNC79, OTUB2, DDX24, IFI27L1, SERPINA3, SYNE3-AS1, ATG2B, GSKIP, RNU1-47P, MIR151B, MIR342, ENSG00000258666, MEG3, AL049836.1, ENSG00000258959, WDR20, ENSG00000259374, ATP5MJ, RNU6-684P, ADSS1, AHNAK2, CLBA1, ENSG00000254279,
IGHVII-62-1, NIPA1, TUBGCP5, ELMO2P1, LOC124903448, RPL9P26, TJP1, AC022613.2, ARHGAP11A, ENSG00000262728, ARHGAP11A-SCG5, ENSG00000278621, SRP14, SRP14-DT, AC013356.2, ENSG00000223313, GCHFR, C15orf62, AC020661.4, ITPKA, RPAP1, MAPKBP1, RPS3AP47, MFAP1, EIF3J,
EIF3J-DT, SORD2P, SLC28A2-AS1, AC051619.11, SLC30A4, ENSG00000179362, FBN1, FBN1-DT, EID1, USP8, TIPE3, ENSG00000270378, AC020891.1, TMOD3, RNU6-90P, ENSG00000259556, AC068726.1, TEX9, ENSG00000279683, TCF12, ENSG00000285253, TCF12-DT, LINC00926, CGNL1, GCOM1,
MYZAP, ENSG00000286897, SLTM, BNIP2, ENSG00000259238, ENSG00000259564, C2CD4B, ENSG00000259370, PCLAF, ENSG00000259316, PLEKHO2, ENSG00000249240, SPG21, AC013553.3, PARP16, HACD3, DIS3L-AS1, SNAPC5, MIR4512, SMASR, IQCH-AS1, C15orf61, MAP2K5, ENSG00000260007, ENSG00000259215,
MIR629, AC048383.1, AC009269.4, PKM, ENSG00000271072, ENSG00000261281, BBS4, HIGD2B, NEO1, STRA6, CCDC33, ENSG00000261606, COX5A, SCAMP5, PRMT2IP, COMMD4, AC105137.2, LINGO1, ENSG00000290666, AC104758.2, ENSG00000279235, AC021483.2, MTHFS, AC015871.7, ST20-MTHFS,
ENSG00000288604, FAH, AC103858.1, UBE2Q2P2, CPEB1, CPEB1-AS1, TM6SF1, ENSG00000259317, ISG20, ENSG00000260123, ZNF710-AS1, TTLL13, ENSG00000261147, ZNF774, LINC01585, AC123784.1, AC106028.2, AC106028.4, ENSG00000289017, ENSG00000258971, MCTP2, SYNM, SPATA41, ENSG00000259430, AC015712.4,
ENSG00000272639, MRPL28, PGAP6, RPL23AP5, AL023881.1, RAB40C, MCRIP2, RHOT2, ANTKMT, UNKL-AS1, CCDC154, AL031600.3, IFT140, HAGH, FAHD1, NDUFB10, RPS2, ENSG00000255198, ENSG00000255513, SNORA78, AC005606.1, RAB26, MLST8, AC009065.7, E4F1,
TEDC2-AS1, PDPK1, FLYWCH2, ENSG00000289222, AC004233.3, LOC100128770, LOC105371062, TFAP4, ENSG00000288935, GLIS2-AS1, CORO7-PAM16, CORO7, AC012676.3, UBALD1, PPL, SEC14L5, METTL22, USP7, ATF7IP2, RSL1D1, ENSG00000263307, ENSG00000241932, LINC03107, MPV17L, ENSG00000261130,
ABCC6, AC136624.1, AC009152.6, ENSG00000260430, ENSG00000263237, ENSG00000258186, AC005632.3, POLR3E, ENSG00000280400, NDUFAB1, PLK1, RBBP6, ZKSCAN2, ZKSCAN2-DT, ENSG00000261557, KATNIP, GTF3C1, IL27, ENSG00000271495, TUFM, RABEP2, ENSG00000284685, LOC101928188, ENSG00000260413, ENSG00000279583,
MAZ, AC009133.4, ENSG00000281348, SEZ6L2, LOC112694756, AC116348.3, ENSG00000260899, TMEM265, MIR762HG, MIR4519, BCL7C, MIR762, ENSG00000261487, PYCARD-AS1, ZNF843, TGFB1I1, RUSF1, RUSF1-DT, KRABD5, ZNF267, VPS35, ORC6, NETO2, ENSG00000260281, AC096996.3,
LOC105371240, ENSG00000205414, AC007728.3, CYLD, CYLD-AS1, MIR3181, LINC02168, AC027688.2, ENSG00000260326, CHD9NB, RBL2, ENSG00000245694, ENSG00000279030, AC009102.4, OGFOD1, NUDT21, ENSG00000205361, ENSG00000205360, ENSG00000259923, MT1F, ARL2BP, CIAPIN1, COQ9, MMP15, AC009107.1,
ENSG00000260186, SLC38A7, ENSG00000261234, CKLF, CKLF-CMTM1, ENSG00000260650, CES4A, CBFB, TRADD, FBXL8, ENSG00000262691, LRRC36, ZDHHC1, HSD11B2, AC009061.1, LCAT, SLC12A4, ENSG00000262962, NFATC3, PLA2G15, RNU6-1262P, RNU4-30P, HAS3, LOC100420066, NFAT5,
EXOSC6, FCSK, VAC14, ENSG00000279815, ENSG00000279123, CMTR2, LOC102723786, ENSG00000261348, ZNF821, HP, ENSG00000261774, ZFHX3-AS1, AC002044.1, NUDT7, WWOX-AS2, LINC01229, MAFTRR, ATMIN, C16orf46, ENSG00000245059, GAN, ENSG00000289067, CMIP, MPHOSPH6, ENSG00000261029,
ENSG00000260932, RNA5SP432, AC040169.4, AC025280.2, LINC02139, MIR5093, MIR1910, ZCCHC14, ZCCHC14-DT, KLHDC4, BANP, LOC105371401, ENSG00000260420, ZFPM1, MVD, ANKRD11-DT, ENSG00000200084, CHMP1A, SPATA33, VPS9D1, TUBB3, AC092143.2, CENPBD1P, AFG3L1P, DBNDD1,
AC133919.2, RPH3AL, ENSG00000262294, AC129507.3, LIAT1, LOC105371430, VPS53, TRARG1, PRPF8, AC130343.2, RTN4RL1-AS1, AC090617.1, ENSG00000275084, SGSM2, TSR1, ENSG00000289388, CTNS, SHPK, ENSG00000262304, TAX1BP3, RN7SL774P, UBE2G1, MYBBP1A, GLTPD2, CAMTA2,
AC004771.3, ZFP3, ZFP3-DT, DHX33, ENSG00000262099, DERL2, MIS12, AIPL1, RNASEK-C17orf49, BACC1, BCL6B, ENSG00000289977, DVL2, GABARAP, ENSG00000279641, AC113189.1, TNFSF12, TNFSF12-TNFSF13, SENP3, TMEM107, ENSG00000266824, ENSG00000271002, AURKB, LINC00324, RANGRF,
SLC25A35, MYH10, AC015908.2, ENSG00000289964, ZNF18, ENSG00000289910, ELAC2, COX10, COX10-DT, AC005224.1, HS3ST3B1, AC005772.2, PMP22, ZNF29P, ZNF286A, ENSG00000255104, RASD1, RAI1, MIR33B, MIR6777, ENSG00000280198, AC087164.1, FLII, MIEF2, ENSG00000273018,
TRIM16L, SLC47A1, AC015726.1, AKAP10, RNU6-258P, RNU6-1057P, USP22, LINC02693, ENSG00000291022, RPL34P31, WSB1, MIR4522, ENSG00000266306, POLDIP2, VMA12, ENSG00000258924, VTN, H3P41, NEK8, TRAF4, FAM222B, ERAL1, FLOT2, AC024267.6, ABHD15,
GIT1, ENSG00000264538, ENSG00000290928, ATAD5, NF1, MIR4733, RNU6ATAC7P, LNCMB1, PSMD11, TMEM132E, TMEM132E-DT, LIG3, NLE1, SLFN12L, ENSG00000267592, RASL10B, CCL3-AS1, AC243829.1, AATF, ENSG00000289110, LOC105371757, NPEPPSP1, GPR179, SOCS7, MIR4734,
AC006449.6, LRRC37A11P, PGAP3, MSL1, CASC3, RAPGEFL1, CDC6, TOP2A, ENSG00000264488, KRT23, KRTAP2-3, KRTAP29-1, ENSG00000236473, RN7SL399P, P3H4, FKBP10, NKIRAS2, DNAJC7, ZNF385C, C17orf113, KCNH4, GHDC, CAVIN1, TUBG2, EZH1,
RAMP2, RAMP2-AS1, WNK4, AOC4P, VAT1, FZD2, ENSG00000267278, ENSG00000267446, LOC107985028, STH, ENSG00000228782, ENSG00000291120, NPEPPS, KPNB1-DT, ENSG00000263798, CDK5RAP3, AC004477.2, HOXB4, HOXB3, MIR10A, ITGA3, PICART1, SGCA, AC015909.3, COL1A1,
ENSG00000253102, RSAD1, ABCC3, LUC7L3, RN7SKP14, RNU6-1158P, TSPOAP1-AS1, ENSG00000290039, AC100832.2, SMG8, DHX40, CHCT1, KRT18P61, BRIP1, METTL2A, ENSG00000265262, ENSG00000285947, SMURF2, PLEKHM1P1, ENSG00000291117, AMZ2P1, CACNG4, ENSG00000289877, HELZ, ENSG00000266473,
AC007448.5, C17orf58, ENSG00000237854, LOC124904048, ENSG00000291214, LINC01028, AC007432.1, SOX9, SSTR2, ENSG00000264860, GPR142, MRPL58, SLC16A5, JPT1, SUMO2, MIF4GD, MIF4GD-DT, GRB2, ENSG00000265342, TSEN54, LLGL2, MYO15B, GALK1, ENSG00000267376, RNF157,
UBALD2, ENSG00000267518, AC015802.1, LOC122455342, ENSG00000267168, SEPTIN9-DT, IL40, CEP295NL, AC100788.1, AC100791.2, LINC01978, AC100791.3, CCDC40, SLC26A11, SGSH, ENSG00000289182, FAAP100, AC139530.1, ENSG00000262660, MRPL12, MAFG, MAFG-AS1, PYCR1, DCXR, DCXR-DT,
AC132938.6, NARF, NARF-AS2, AC124283.3, ENSG00000265136, FN3KRP, ENSG00000263063, TBCD, QTGAL, LINC01925, TYMS, DLGAP1-AS6, ENSG00000265316, AP005210.1, MTCL1, TWSG1, TWSG1-DT, AP001033.3, RALBP1, RAB31, NAPG, MIR7153, AP005137.2, MPPE1, AP001269.4,
ENSG00000266955, TUBB6, AFG3L2, PTPN2, AP005131.2, ENSG00000267756, GREB1L, GREB1L-DT, AC106037.3, MIR133A1, AC091043.1, RBBP8-AS1, AC090912.3, CABLES1, LINC02958, TTC39C, LRRC37A7P, ENSG00000280380, MAPRE2, ZNF396, RPRD1A, MIR924HG, LINC01902, ENSG00000225253, ENSG00000267101,
HAUS1, ARK2N, SMAD2, SMAD7, MBD1, SKA1, MBD2, POLI, ENSG00000277324, ENSG00000267325, LINC01416, AC009271.1, WDR7-OT1, ONECUT2, SEC11C, AC064801.1, ZCCHC2, KDSR, KDSR-DT, AC110597.1, CCDC102B, ZNF407, ZNF407-AS1, ZNF516-AS1, ENSG00000276397,
ENSG00000286186, ENSG00000282508, ENSG00000267751, AC005379.1, WDR18, CNN2, ENSG00000290166, FAM174C, ENSG00000248015, GAMT, REEP6, MBD3, BTBD2, AC092068.2, SLC39A3, ENSG00000267001, SGTA, ZNF555, TJP3, APBA3, MAP2K2, MIR4746, PLIN5, MYDGF, PLIN3,
SAFB2, SAFB, CATSPERD, LONP1, ENSG00000284490, TNFSF9, PEX11G, PNPLA6, ENSG00000268614, TRAPPC5, ELAVL1, CD320, ANGPTL4, HNRNPM, ENSG00000279827, ENSG00000267986, ZNF699, LOC124900430, OLFM2, AC020931.1, EIF3G, AC011511.3, ENSG00000167807, FDX2, RAVER1,
QTRT1, MIR4748, KANK2, TSPAN16, ENSG00000267174, ECSIT, ENSG00000289985, ZNF433, ZNF433-AS1, ZNF563, FBXW9, JUNB, GCDH, ENSG00000267417, STX10, PODNL1, IL27RA, AC022098.2, ASF1B, ADGRL1-AS1, ENSG00000268564, NOTCH3, RASAL3, CYP4F22, CLEC4OP,
ENSG00000288618, CYP4F11, C19orf44, CALR3, SLC35E1, LOC105372295, SIN3B, F2RL3, MYO9B, NR2F6, ANKLE1, FCHO1, RPL18A, RPS18P13, IFI30, CIST1, ELL, TMEM161A, SUGP1, MAU2, MIR640, ZNF14, ZNF253, ZNF826P, ZNF626,
ENSG00000269110, ZNF431, ZNF493, AC123912.2, CCNYL6, ZNF492, ENSG00000269837, ZNF91, LINC01224, ENSG00000283403, LOC100420587, AC008991.1, DPY19L3, DPY19L3-DT, AC008738.5, CHST8, AC010504.1, ZNF599, LINC02965, HAMP, DMKN, HAUS5, HAUS5-DT, COX6B1, KMT2B,
IGFLR1, HSPB6, ARHGAP33, KIRREL2, ENSG00000267786, ALKBH6, ENSG00000248101, LOC101927572, COX7A1, ZNF585B, LINC01535, TSLIG3C, CAPN12, AC104534.1, RINL, SARS2, MRPS12, AC010605.1, IFNL4, ENSG00000288919, RPS16, TIMM50, AC005393.1, FBL, ZNF780B,
PLD3, C19orf47, NUMBL, ITPKC, ENSG00000268797, CYP2B7P, CCDC97, LOC105372401, TGFB1, DMAC2, PSG8, XRCC1, PINLYP, ENSG00000224366, BCL3, NECTIN2, APOE, RTN2, MIR330, ENSG00000267395, SIX5, DMPK, NANOS2, HIF3A, AC008635.1,
ARHGAP35, SAE1, C5AR1, BICRA, PLA2G4C, LIG1, ZSWIM9, KDELR1, MAMSTR, RASIP1, IZUMO1, FGF21, AC026803.1, SLC17A7, COX6CP7, LOC105372435, FUZ, ATF5, C19orf48P, ENSG00000269388, LINC01530, ZNF577, ZNF649-AS1, ZNF880, ZNF528,
ZNF528-AS1, LOC137778871, ZNF816, ZNF816-ZNF321P, ZNF665, ENSG00000291131, ZNF845, TPM3P9, MBOAT7, RPS9, AC245052.1, ENSG00000224579, LENG8, LENG8-AS1, CDC42EP5, ENSG00000268729, ENSG00000279063, ZNF784, ZFP28-DT, ZNF470, ZNF470-DT, ZNF264, ZNF805, ZNF547, TRAPPC2B,
ENSG00000268133, ZNF549, ZNF551, ENSG00000269026, ZNF587, ZNF418, ZNF274, ZNF132, ENSG00000269473, ZNF324B, ZNF324, ENSG00000223751, LINC01115, PXDN, ENSG00000232057, EIPR1, ENSG00000289136, GRASLND, LOC100130731, ENSG00000236008, ID2, AC093904.1, YWHAQ, TAF1B, RRM2,
HPCAL1, LOC101929691, PDIA6, AC106875.2, LOC100506405, MIR548S, LOC105373432, AC009486.1, LOC100506474, DDX1, VSNL1, KCNS3, AC079148.2, MATN3, RHOB, ENSG00000290108, LOC100507562, ENSG00000279526, AC009242.1, RPS13P4, ATAD2B, PFN4, ENSG00000229593, DTNB, KIF3C,
GAREM2, AC013472.2, MPV17, GTF3C2, GTF3C2-AS2, SUPT7L, SLC4A1AP, RNA5SP89, WDR43, PCARE, CLIP4, AC105398.1, ALK, MEMO1, SPAST, BIRC6, RASGRP3, ENSG00000119812, SULT6B1, CEBPZOS, PRKD3, PRKD3-DT, RMDN2, CYP1B1-AS1, RNU6-951P,
AC016995.1, MAP4K3, THUMPD2, ENSG00000227028, LINC01914, MCFD2, AC093732.2, MSH2, MSH6, ENSG00000201010, STON1-GTF2A1L, LHCGR, ENSG00000279956, ENSG00000238165, ERLEC1, ENSG00000115239, AC092839.2, CCDC88A, PNPT1, AC007179.1, PAPOLG, REL, REL-DT, COMMD1, RPS20P9,
RPS4XP5, ENSG00000226756, ENSG00000288986, LINC02245, ENSG00000172974, AC007389.5, ENSG00000226819, LINC01829, ENSG00000284932, PPIAP64, APLF, FBXO48, LINC01888, LINC01890, AC092431.1, TIMCC, AC022201.2, AC022201.1, VAX2, ENSG00000277764, OR7E46P, EXOC6B, SFXN5, ALMS1, ENSG00000285068,
ALMS1P1, STAMBP, ENSG00000257800, BOLA3, BOLA3-DT, MTHFD2, AC073263.2, SLC4A5, DCTN1, MOGS, AC005041.5, PCGF1, LINC01809, SH2D6, RNU1-38P, MRPL35, CD8A, ENSG00000266931, AC092651.3, MIR4435-1, RNU2-63P, LOC105374852, EIF2AK3-AS1, RPIA, LOC107985911,
ENSG00000234898, PROM2, AC021188.1, LOC105373496, ANKRD39, TMEM131, INPP4A, MGAT4A, AC018690.1, REV1, PDCL3, LOC105373514, MAP4K4, AC007271.1, IL33R, TGFBRAP1, FHL2, ENSG00000214199, LINC01886, SULT1C3, SULT1C2P2, RANBP2, NPHP1, MTLN, AC114776.1,
AC092645.2, AC012442.2, ENSG00000237753, IL38, IL1RN, ENSG00000236255, LINC01956, MARCO, TMEM177, EPB41L5, AC067960.1, TEX51, NIFKP9, ERCC3, AC068282.1, AC068282.2, WDR33, POLR2D, SMPD4, MZT2B, ENSG00000225448, NBEAP2, AC010974.2, NCKAP5-AS1, MGAT5,
LINC02631, AC092620.2, NXPH2, QTMAN, ENSG00000279166, TEX41, ENSG00000279876, ENSG00000231079, ENSG00000228236, LYPD6B, LYPD6, LINC01818, AC104777.1, RBM43, ACVR1, ENSG00000231158, WDSUB1, BAZ2B-AS1, PRPS1P1, COBLL1, RN7SKP152, UBE2V1P6, DYNC1I2, SLC25A12, ENSG00000288958,
ENSG00000278924, CDCA7, CHRNA1, HOXD3, LINC01117, AC017048.2, PDE1A, DUSP19, CALCRL, GULP1, MIR1245A, MIR1245B, SLC40A1, INPP1, CCDC150, ENSG00000282836, ANKRD44, ANKRD44-AS1, PLCL1, AOX1, ENSG00000244301, ENSG00000290905, ORC2, ENSG00000183308, FLACC1,
CATSPERT, AC079354.3, FAM117B, CARF, WDR12, ABI2, AC080075.1, RAPH1, ENSG00000225216, PPIAP68, AC008269.1, MIR2355, MIR7845, ACADL, FN1, ENSG00000230695, LOC102724849, PECR, TMEM169, LINC01963, TNS1-AS1, PLCD4, TTLL4, CYP27A1, LOC124906119,
SLC23A3, ENSG00000280537, ENSG00000290093, RETREG2, TUBA4A, TUBA4B, MIR153-1, ENSG00000232789, AC009955.2, MOGAT1, KCNE4, WDFY1, ENSG00000286239, MRPL44, IRS1, AC010735.2, ENSG00000290097, SLC16A14, ENSG00000279964, PDE6D, ATG16L1, UGT1A4, MROH2A, AGAP1-IT1, COPS8,
COPS8-DT, PRLH, RAMP1, ESPNL, LINC02610, AC012485.1, ASB1, AC016999.1, HDAC4, HDAC4-AS1, STK25, ENSG00000289555, FAM240C, DEFB132, NRSN2, SLC52A3, ANGPT4, PSMF1, AL110114.1, TMEM74B, AL359916.1, ENSG00000241690, C20orf141, PTPRA, UBOX5,
FASTKD5, DDRGK1, ENSG00000288577, LINC01730, AL356414.1, LINC01433, CRLS1, ENSG00000230990, SPTLC3, KIF16B, SNX5, MGME1, KIZ, LOC105372564, NXT1, LOC124904965, ENSG00000286117, ENSG00000232200, SYNDIG1, LOC284798, PYGB, GINS1, NANP, ZNF337-AS1, ID1,
ENSG00000289875, MYLK2, ENSG00000226239, BPIFB4, SNTA1, PXMP4, ASIP, NCOA6, RBM39, ENSG00000289872, LOC124904972, NORAD, AL035420.3, MYL9, DSN1, MTCL2, LOC100287792, BPI, AL391095.3, SNHG11, TOP1, CHD6, ENSG00000237555, ENSG00000277611, ADA,
LINC01260, AL118522.1, STK4, STK4-DT, KCNS1, PIGT, DNTTIP1, WFDC3, UBE2C, SLC12A5, SLC12A5-AS1, CD40, AL031687.1, ENSG00000224565, SULF2, AL357558.3, STAU1, KCNB1, SPATA2, PEDS1, PELATON, LINC01270, MIR1302-5, RIPOR3-AS1, ZFP64,
MIR4756, DOK5, MIMS2, PMEPA1, NKILA, TAF4, OGFR-AS1, ENSG00000236527, ENSG00000272259, RTEL1, ENSG00000273047, TPD52L2, ENSG00000268858, ENSG00000290226, RNU1-134P, ZNF512B, C20orf204, CYCSP42, AJ009632.1, USP25, MIR99AHG, LOC105372753, ENSG00000231236, HEMK2, RWDD2B,
AF124730.1, ENSG00000156273, KRTAP13-4, SOD1, ENSG00000234509, ENSG00000237138, SNORA80A, URB1, ENSG00000256073, RNA5SP490, ENSG00000289939, IFNGR2, TMEM50B, LINC00310, KCNE1, ENSG00000288711, CBR1, ENSG00000289001, CBR3-AS1, MORC3, ERG, PSMG1, AF129408.1, BRWD1, ENSG00000255568,
GET1, C2CD2, UMODL1, UBASH3A, RSPH1, RSPH1-DT, NDUFV3, AGPAT3, AP001062.2, CFAP410, AL133499.1, COL18A1, LOC101928796, AP001476.2, PSMA6P3, COL6A2, ENSG00000227438, FTCD, ENSG00000228404, LSS, PCNT, IL9RP6, ADA2, MICAL3, ENSG00000271275,
AC004471.1, ENSG00000260924, ENSG00000289481, UFD1-AS1, C22orf39, GNB1L, RTL10, ENSG00000289960, TXNRD2, COMT, ARVCF, TANGO2, SCARF2, MED15, TMEM191A, PI4KA, THAP7, THAP7-AS1, SLC7A4, ENSG00000291240, LRRC74B, UBE2L3, LOC107985532, AP000553.8, ENSG00000253874,
RAB36, ENSG00000234928, SMARCB1, SLC2A11, AP000350.5, GSTT4, ADORA2A, LHFPL7, KIAA1671-AS1, GRK3, GRK3-AS1, HPS4, SRRD, LINC02554, AL050402.1, MIR3199-2, MIR3199-1, TTC28, HSCB, CCDC117, KREMEN1, GAS2L1, NF2, LIF, LIF-AS2,
ENSG00000279699, SEC14L4, TCN2, DUSP18, AC005005.3, PATZ1, ENSG00000213888, RTCB, LARGE1, HMOX1, MCM5, ENSG00000288777, Z95114.4, APOL3, TST, SSTR3, AL022315.1, PDXP-DT, ANKRD54, EIF3L, MICALL1, MAFF, TMEM184B-AS1, RN7SL704P, TPTEP2-CSNK1E,
DNAL4, APOBEC3A, CBX7, ENSG00000280216, TAB1, MIURF, RPL4P6, EP300, TOB2, CCDC134, WBP2NL, ATP5MGL, PARVG, LOC101927551, KIAA0930, ENSG00000231711, CDPF1, TTC38, LINC02925, TRCR1, LINC01310, MIR6821, TRABD, DENND6B, SYCE3,
ARSA, ENSG00000289244, RPL23AP82, ENSG00000144455, EDEM1, AC026202.2, AC077690.1, AC034187.1, SRGAP3, SRGAP3-AS4, BRPF1, TTLL3, RPUSD3, EMC3, ENSG00000291224, CIDECP1, FANCD2OS, BRK1, SEC13, AC027128.1, ENSG00000287964, ATG7, TSEN2, AC034198.2, LINC02022,
HDAC11, HDAC11-AS1, CAPN7, METTL6, MIR4270, RN7SL110P, AC090948.2, RFTN1, PLCL2, SATB1, ZNF385D-AS2, UBE2E2, UBE2E2-DT, UBE2E1, THRB, ENSG00000228791, ENSG00000272554, ENSG00000272166, CNOT10, GLB1, TMPPE, ITGA9, ITGA9-AS1, ENSG00000290076, ACVR2B,
ENSG00000284669, AC092053.6, SLC25A38, ZNF620, ZNF621, ENSG00000235339, ENSG00000289558, CCDC13, HIGD1A, ENSG00000280571, POMGNT2, ENSG00000271192, ZNF660, ENSG00000186448, ENSG00000233509, ZNF35, ZNF501, EXOSC7, ZDHHC3, FLT1P1, CCR3, CCR1, RTP3, ENSG00000288718, AC104304.3,
PTH1R, SNORD13P3, SPMIP3P1, RPS27P30, MAP4, ZNF589, CCDC51, TMA7, ENSG00000164053, MIR425, NICN1, ENSG00000283189, MST1, COX6CP14, CDHR4, MON1A, U73169.1, ENSG00000232352, TUSC2, C3orf18, HEMK1, PCBP4, ACY1, PPM1M, NISCH,
ITIH1, ITIH3, AC097015.1, DCP1A, WNT5A, WNT5A-AS1, TASOR, IL17RD, DNASE1L3, PDHB, ACOX2, CADPS, C3orf49, SCAANT1, ADAMTS9-AS2, KBTBD8, AC020655.1, RNA5SP135, EOGT, AC134508.1, ENSG00000163602, ENSG00000278934, LINC02047, AC099542.1, PROS1,
ARL13B, EPHA6, LOC124909397, DCBLD2, AC091212.1, TFG, CEP97, ENSG00000244652, ENSG00000239455, MYH15, PLCXD2, RFKP2, MIR567, GRAMD1C, ENSG00000240471, LRRC58, BTNL12P, PARP9, DTX3L, HSPBAP1, SLC49A4, SEC22A, LOC124906346, MIR5002, OR7E29P,
FAM86JP, CHCHD6, LINC02016, MIR6825, ABTB1, SEC61A1, RNU2-37P, RUVBL1-AS1, ENSG00000239503, ENSG00000242992, AC112484.3, ENSG00000290242, RAB43, H1-10, ENSG00000206417, TMCC1-DT, FAM86HP, ENSG00000249846, NPHP3, NPHP3-AS1, NPHP3-ACAD11, RNA5SP140, RAB6B, SLCO2A1, ENSG00000240006,
PPP2R3A, STAG1, STAG1-DT, AC007159.1, DBR1, EEF1A1P25, TFDP2, U2SURP, U2SURP-AS1, ENSG00000289986, HPS3, ENSG00000240216, SELENOT, LOC101928105, SETP11, SUCNR1, P2RY1, ENSG00000241810, MME, SLC33A1, ENSG00000284952, LOC105374174, ENSG00000242017, VEPH1, SLC66A1LP,
RPS12P7, RARRES1, LOC100287290, IQCJ-SCHIP1, ZBBX, GOLIM4, AC069243.1, ENSG00000244381, ACTRT3, AC078802.1, PHC3, SLC2A2, TNIK, ENSG00000279673, LINC02068, NCEH1, AC108667.2, AC104640.1, KCNMB2, LOC124900560, B3GNT5, KLHL6-AS1, KLHL24, RPL4P4, FETUB,
ST6GAL1, SST, AC068295.1, UTS2B, LOC102724877, TMEM44, ENSG00000229334, XXYLT1-AS1, RNU6-25P, PPP1R2, AC069213.1, MIR570, LMLN, ENSG00000251535, ZNF721, AC139887.1, CTBP1-AS, MAEA, UVSSA, AC147067.1, FAM53A, SLBP, LETM1, NSD2, NELFA,
AL136360.2, ENSG00000249673, ENSG00000251271, FAM86EP, ENSG00000253917, MAN2B2, CFAP184, TADA2B, PSAPL1, ABLIM2, AC105345.1, FAM86KP, AC105916.1, RNA5SP155, LOC100129344, RAB28, NKX3-2, ENSG00000250634, CC2D2A, MED28, MED28-DT, SLIT2, KCNIP4, GBA3, ANAPC4,
SLC34A2, AC092436.3, SMIM20, STIM2, MIR4801, PGM2, RNA5SP158, TLR10, FAM114A1, MIR574, TMEM156, PDS5A, RHOH, LIMCH1, ATP8A1, ENSG00000260519, GABRA4, COMMD8, LOC107986277, SGCB, FIP1L1, ENSG00000282278, LNX1-AS1, LNX1, ENSG00000229585,
CHIC2, EXOC1L, EXOC1, ENSG00000280285, AC104790.1, YTHDC1, AMBN, AC009570.1, MOB1B, MOB1B-AS1, SLC4A4, ENSG00000249942, NAAA, SCARB2, ENSG00000289515, SEPTIN11, ENSG00000248926, LOC101928893, BMP2K, BMP2K-DT, ENSG00000249307, AC092542.1, PRKG2, RASGEF1B, ENOPH1,
RPL7AP26, COPS4, PLAC8, HPSE, AC104063.1, C4orf36, ABCG2, HERC6, PYURF, PIGY, PIGY-DT, HERC3, MMRN1, BMPR1B, ADH5, LOC100507053, NFKB1, AC004069.1, TET2, SGMS2, PITX2, ANK2-AS1, ENSG00000250229, ENSG00000260404, GTF2IP12,
RNU6-948P, ANXA5, EXOSC9, TMEM248P1, AC131956.2, AC109927.2, NOCT, RN7SL382P, ENSG00000288785, RN7SKP253, OTUD4, ENSG00000240992, PRMT9, NR3C2, RNU6-1230P, DCLK2, SH3D19, FHIP1A, GATB, TRIM2, TLR2, ENSG00000249924, TDO2, GASK1B-AS1, GASK1B,
RPL35AP12, TMA16, AC106872.9, TMEM192, MSMO1, CPE, DDX60L, SAP30-DT, MIR4276, HPGD, ENSG00000251584, AGA, WWC2, WWC2-AS2, TRAPPC11, RWDD4, LINC02363, ENSG00000249096, CASP3, PRIMPOL, ENSG00000286256, ENSG00000289197, LINC01093, ENSG00000249679, SORBS2,
FAM149A, CYP4V2, FLJ38576, FAT1, ENSG00000248925, PDCD6, PDCD6-AHRR, EXOC3, SLC9A3-OT1, ENSG00000225138, LINC01511, ENSG00000271119, ENSG00000291055, ENSG00000289075, LINC02236, ENSG00000280368, LINC02212, DNAH5, ENSG00000250182, OTULIN, OTULIN-DT, ENSG00000286970, ZNF622, ENSG00000289112, RETREG1,
C5orf22, DROSHA, ENSG00000249774, RNU6-378P, TTC23L, TTC23L-AS1, RAD1, ENSG00000250886, LMBRD2, CPLANE1, CPLANE1-AS1, RNU6-1190P, EGFLAM-AS1, MIR3650, LINC02104, PRKAA1, ENSG00000288911, OXCT1, ENSG00000248668, ENSG00000248873, ENSG00000250860, ENSG00000177738, ANXA2R, TUBAP14, HCN1,
PLPP1, SLC38A9, AC022431.1, PDE4D-AS1, LINC03122, ENSG00000236068, SREK1IP1, CWC27, ADAMTS6, NLN, SGTB, ENSG00000229666, CD180, ENSG00000249721, ENSG00000248884, AC093248.1, KGD4, ENSG00000215006, PTCD2, ENSG00000249085, LOC340090, LINC02230, ENC1, POC5, WDR41,
JMY, HOMER1, MTX3, ZCCHC9, CKMT2-AS1, XRCC4, TMEM167A, ENSG00000285190, ENSG00000289462, LUCAT1, NR2F1-AS1, MCTP1, ELL2, EFNA5, NREP-AS1, REEP5, AK3P4, TICAM2, ENSG00000249249, RNU2-49P, CDO1, SEMA6A, ENSG00000239528, ENSG00000251135, SNX24,
PRDM6, PRDM6-AS1, ZNF608, LINC02240, ENSG00000250602, ALDH7A1, LMNB1, LMNB1-DT, ENSG00000250603, FBN2, ENSG00000249421, CHSY3, ACSL6, SLC22A4, ENSG00000283782, TH2LCRR, KIF3A, LEAP2, AFF4-DT, ENSG00000280104, VDAC1, AC008608.2, SKP1, XTBD1, DDX46,
TIFAB-AS1, SLC25A48, AC002428.1, FAM13B, ENSG00000246323, AC113382.2, EGR1, SIL1, DNAJC18, PFDN1, HBEGF, SRA1, CD14, WDR55, VTRNA1-2, PCDHGC3, FCHSD1, GNPDA1, ARHGAP26, YIPF5, KCTD16, ENSG00000285605, RPL35AP17, ENSG00000239602, RNA5SP196,
DPYSL3, ENSG00000247199, ADRB2, ENSG00000230551, ARHGEF37, SLC26A2, RPS14, ZNF300, TNIP1, ANXA6, AC008641.1, PDGFRL2P, SLC36A2, ENSG00000253921, G3BP1, LOC100652758, GALNT10, RN7SL803P, HAVCR1, CLINT1, AC025437.3, ENSG00000279204, ADRA1B, LOC102546299, ENSG00000253978

Transcription factor: PPARG (peroxisome proliferator activated receptor gamma)
